Organism: Homo sapiens
Source: miEAA, NPInter precursor

microRNAs (2):
hsa-mir-210 hsa-mir-222

microRNA set: AC084082.3
